Organism: Homo sapiens
Source: miEAA, miRTarBase mature

microRNAs (24):
hsa-miR-1247-3p, hsa-miR-1281, hsa-miR-129-5p, hsa-miR-1304-3p, hsa-miR-1307-3p, hsa-miR-1468-3p, hsa-miR-2276-3p, hsa-miR-3121-3p, hsa-miR-4284, hsa-miR-4485-5p, hsa-miR-4638-5p, hsa-miR-4666b, hsa-miR-4802-5p, hsa-miR-489-3p, hsa-miR-498-5p, hsa-miR-5011-3p, hsa-miR-514a-3p, hsa-miR-514b-3p, hsa-miR-548p, hsa-miR-6081, hsa-miR-6514-5p, hsa-miR-6741-3p, hsa-miR-6778-3p, hsa-miR-6890-3p

microRNA set: ZFP82
